Disease: Erysipelas
Species: Homo sapiens
Database: DisGeNET, all sources
UMLS: C0014733
Class: Disease or Syndrome

Score 0.1 to 0.3 (9):
- FLT4 (fms related receptor tyrosine kinase 4)
- KIF11 (kinesin family member 11)
- MEFV (MEFV innate immunity regulator, pyrin)
- TNFRSF1A (TNF receptor superfamily member 1A)
- VEGFC (vascular endothelial growth factor C)
- ADAMTS3 (ADAM metallopeptidase with thrombospondin type 1 motif 3)
- GJC2 (gap junction protein gamma 2)
- FAT4 (FAT atypical cadherin 4)
- CCBE1 (collagen and calcium binding EGF domains 1)

Score below 0.1, mostly text-mined (8):
CAT CCL4 CCL11 SOD1 SOD2 VEGFA TNFSF10 NOD2
